mRNA modification
Macaca mulatta, Gene Ontology annotations

The covalent alteration of one or more nucleotides within an mRNA molecule to produce an mRNA molecule with a sequence that differs from that coded genetically.

Identifier: GO:0016556
Parent terms: is a RNA modification; is a mRNA metabolic process
Child terms with annotated genes: mRNA pseudouridine synthesis (11)
Aspect: biological process
Evidence codes: IBA biological aspect of ancestor; IEA electronic annotation

Genes annotated directly (2):
- METTL14 (methyltransferase 14, N6-adenosine-methyltransferase non-catalytic subunit): involved in, IEA; IBA
- METTL3 (methyltransferase 3, N6-adenosine-methyltransferase complex catalytic subunit): involved in, IBA; IEA

Genes annotated directly: involved in, IEA (7):
- A1CF (APOBEC1 complementation factor)
- ADAR (adenosine deaminase RNA specific)
- ADARB1 (adenosine deaminase RNA specific B1)
- APOBEC1 (apolipoprotein B mRNA editing enzyme catalytic subunit 1)
- CMTR1 (cap methyltransferase 1)
- HNRNPAB (heterogeneous nuclear ribonucleoprotein A/B)
- WTAP (WT1 associated protein)

Further genes annotated to more specific terms (11):
- PUS1 (pseudouridine synthase 1)
- TRUB2 (TruB pseudouridine synthase family member 2)
- PUSL1 (pseudouridine synthase like 1)
- PUS7 (pseudouridine synthase 7)
- RPUSD4 (RNA pseudouridine synthase D4)
- PUS7L (pseudouridine synthase 7 like)
- RPUSD3 (RNA pseudouridine synthase D3)
- RPUSD2 (RNA pseudouridine synthase domain containing 2)
- DKC1 (dyskerin pseudouridine synthase 1)
- TRUB1 (TruB pseudouridine synthase family member 1)
- PUS3 (pseudouridine synthase 3)
